RTEL1 (Homo sapiens): relations recorded in curated interaction databases

RTEL1 interacts with AATF (BioGRID) [PMID 26496610]; ANKLE2 (BioGRID) [PMID 26496610]; ARL15 (IntAct/BioGRID) [PMID 28514442]; ATP13A2 (BioGRID) [PMID 26496610]; B4GALT2 (BioGRID) [PMID 33961781]; CA6 (BioGRID) [PMID 33961781]; CCNYL1 (BioGRID) [PMID 26496610]; CDRT15P3 (BioGRID) [PMID 33961781]; CIAO1 (BioGRID) [PMID 23891004]; CIAO2A (BioGRID) [PMID 33961781]; CIAO2B (IntAct/BioGRID) [PMID 23891004, 28178521]; CIB2 (BioGRID) [PMID 33961781]; CUL3 (IntAct/BioGRID) [PMID 21145461, 35563538]; CYS1 (BioGRID) [PMID 33961781]; D2HGDH (BioGRID) [PMID 33961781]; DCAF15 (BioGRID) [PMID 31452512]; DVL2 (BioGRID) [PMID 34299191]; EEF1AKMT3 (BioGRID) [PMID 33961781]; EFNB3 (IntAct/BioGRID) [PMID 28514442, 33961781]; EMSY (BioGRID) [PMID 26496610]; ERCC4 (BioGRID) [PMID 32398829]; FAM13A (BioGRID) [PMID 26496610]; FBXL9P (BioGRID) [PMID 33961781]; GAS2L1 (BioGRID) [PMID 26496610]; GATD1 (IntAct/BioGRID) [PMID 28514442, 33961781].
RTEL1 interacts with HCST (BioGRID) [PMID 33961781]; HNRNPL (BioGRID) [PMID 28611215]; INTS14 (IntAct/BioGRID) [PMID 26496610]; ISLR (IntAct/BioGRID) [PMID 26186194, 28514442, 33961781]; KATNA1 (IntAct/BioGRID) [PMID 26496610]; KRT2 (BioGRID) [PMID 33961781]; LIMK1 (IntAct/BioGRID) [PMID 26496610]; LINC02870 (BioGRID) [PMID 33961781]; LIPH (IntAct/BioGRID) [PMID 26186194, 28514442, 33961781]; LMNB2 (BioGRID) [PMID 33961781]; LRP1 (IntAct/BioGRID) [PMID 28514442]; MIF4GD (BioGRID) [PMID 33961781]; MMS19 (IntAct/BioGRID) [PMID 22678361, 22678362, 23585563, 28178521]; NCAPH2 (IntAct/BioGRID) [PMID 28514442]; NCK1 (IntAct/BioGRID) [PMID 26496610]; NDUFA13 (BioGRID) [PMID 26496610]; NEUROG3 (IntAct/BioGRID) [PMID 28514442, 33961781]; NSUN5P1 (BioGRID) [PMID 33961781]; OSTM1 (BioGRID) [PMID 33961781]; PDCD1 (IntAct/BioGRID) [PMID 28514442]; PLEKHG7 (BioGRID) [PMID 33961781]; POLR2A (BioGRID) [PMID 32398829]; PPM1A (IntAct/BioGRID) [PMID 26186194, 28514442]; PPP4R1L (BioGRID) [PMID 33961781]; PRPS2 (BioGRID) [PMID 33961781].
RTEL1 interacts with PRSS21 (BioGRID) [PMID 26496610]; PSME1 (BioGRID) [PMID 33961781]; PSME3 (IntAct/BioGRID) [PMID 26186194, 28514442, 33961781]; PTGES3 (BioGRID) [PMID 33961781]; RAD51 (BioGRID) [PMID 26496610]; RAMP2 (BioGRID) [PMID 33961781]; RFXANK (BioGRID) [PMID 33961781]; RIPK4 (IntAct/BioGRID) [PMID 26972000]; RPA1 (BioGRID) [PMID 24332808]; RPA2 (BioGRID) [PMID 24332808]; RPA3 (BioGRID) [PMID 24332808]; SASS6 (IntAct/BioGRID) [PMID 26496610]; SKAP1 (IntAct/BioGRID) [PMID 26186194, 28514442]; SLC18A1 (IntAct/BioGRID) [PMID 28514442]; SLC31A1 (BioGRID) [PMID 33961781]; SLURP1 (BioGRID) [PMID 33961781]; SLX4 (BioGRID) [PMID 31495888, 32398829, 37071664]; SS18L2 (BioGRID) [PMID 26496610]; SULT1C4 (BioGRID) [PMID 33961781]; THAP11 (BioGRID) [PMID 26496610]; THBS3 (BioGRID) [PMID 26186194]; TOP3B (BioGRID) [PMID 29395067]; TRIM52 (BioGRID) [PMID 33961781]; TTC9C (BioGRID) [PMID 33961781]; TUBB (IntAct/BioGRID) [PMID 28514442, 33961781].
RTEL1 interacts with UBXN11 (IntAct/BioGRID) [PMID 26186194, 28514442, 33961781]; UBXN6 (BioGRID) [PMID 33961781]; VAV2 (BioGRID) [PMID 26496610]; VWA5A (IntAct/BioGRID) [PMID 28514442]; WDFY3 (BioGRID) [PMID 26496610]; XRCC5 (IntAct/BioGRID) [PMID 26496610]; ZNG1A (IntAct/BioGRID) [PMID 26186194, 28514442]; ZNRD2 (IntAct/BioGRID) [PMID 28514442, 33961781].